GO term: signal recognition particle receptor complex
Species: Dictyostelium discoideum
Database: Gene Ontology annotations
Description: A transmembrane heterodimeric protein located in the membrane of the rough endoplasmic reticulum. Both subunits contain GTPase domains with which signal recognition particle interacts. In the presence of GTP and SRP receptor, SRP is released from the ribosome-nascent chain complex.
Identifier: GO:0005785
Synonyms: SR complex
Parent terms: is a membrane protein complex; is a endoplasmic reticulum protein-containing complex; part of rough endoplasmic reticulum membrane
Aspect: cellular component
Evidence codes: IBA biological aspect of ancestor; IEA electronic annotation

Genes annotated directly (2):
- srpRB (signal recognition particle receptor beta subunit): part of, IBA
- srpR (signal recognition particle receptor alpha subunit): part of, IEA
